extracellular matrix assembly (GO:0085029)
Drosophila melanogaster, FlyEnrichr library GO Biological Process GeneRIF Predicted zscore

Set type: genes predicted for the term from their co-expression with genes already linked to it

Genes (90):
- Itpr (Inositol 1,4,5,-trisphosphate receptor)
- shot (short stop)
- shn (schnurri)
- Ire1 (Inositol-requiring enzyme-1)
- scb (scab)
- Uggt (UDP-glucose-glycoprotein glucosyltransferase)
- tud (tudor)
- Nrx-IV (Neurexin IV)
- Cip4 (Cdc42-interacting protein 4)
- AdamTS-A (ADAM metallopeptidase with thrombospondin type 1 motif A)
- Idgf3 (Imaginal disc growth factor 3)
- Ncc69 (sodium chloride cotransporter 69)
- kon (kon-tiki)
- kst (karst)
- Dys (Dystrophin)
- LKRSDH (Lysine ketoglutarate reductase/saccharopine dehydrogenase)
- if (inflated)
- et (eye transformer)
- Rme-8 (Receptor mediated endocytosis 8)
- Irk1 (Inwardly rectifying potassium channel 1)
- l(2)gd1 (lethal (2) giant discs 1)
- rhea (rhea)
- Kdm2 (Lysine demethylase 2)
- trio (trio)
- PGRP-LF (Peptidoglycan recognition protein LF)
- Gli (Gliotactin)
- cnc (cap-n-collar)
- Sap-r (Saposin-related)
- zip (zipper)
- puc (puckered)
- ap (apterous)
- Ser (Serrate)
- Ptp10D (Protein tyrosine phosphatase 10D)
- Dg (Dystroglycan)
- drpr (draper)
- TM9SF2 (Transmembrane 9 superfamily protein member 2)
- GEFmeso (Guanine nucleotide exchange factor in mesoderm)
- htl (heartless)
- Tep4 (Thioester-containing protein 4)
- alpha-Spec (alpha Spectrin)
- eIF4G1 (eukaryotic translation initiation factor 4G1)
- Chc (Clathrin heavy chain)
- Pcf11 (Pcf11 cleavage and polyadenylation factor subunit)
- Csk (C-terminal Src kinase)
- LanB1 (LanB1)
- mys (myospheroid)
- Slik (Sterile20-like kinase)
- wnd (wallenda)
- mib1 (mind bomb 1)
- SREBP (Sterol regulatory element binding protein)
- cora (coracle)
- bowl (brother of odd with entrails limited)
- Hem (HEM-protein)
- mTor (mechanistic Target of rapamycin)
- C1GalTA (Core 1 Galactosyltransferase A)
- kug (kugelei)
- mbc (myoblast city)
- Myo31DF (Myosin 31DF)
- klar (klarsicht)
- Dhc64C (Dynein heavy chain 64C)
- Tig (Tiggrin)
- wgn (wengen)
- pain (painless)
- Bruce (BIR repeat containing ubiquitin-conjugating enzyme)
- Idgf2 (Imaginal disc growth factor 2)
- IP3K2 (Inositol 1,4,5-triphosphate kinase 2)
- Pvr (PDGF- and VEGF-receptor related)
- Ten-m (Tenascin major)
- ATP8B (ATPase 8B)
- Ask1 (Apoptotic signal-regulating kinase 1)
- unc-5 (unc-5)
- tefu (telomere fusion)
- dally (division abnormally delayed)
- Tango1 (Transport and Golgi organization 1)
- beta-Spec (beta Spectrin)
- Rac2 (Rac2)
- serp (serpentine)
- EcR (Ecdysone receptor)
- Plp (Pericentrin-like protein)
- LanB2 (Laminin B2)
- mew (multiple edematous wings)
- pigs (pickled eggs)
- Esyt2 (Extended synaptotagmin-like protein 2)
- mthl10 (methuselah-like 10)
- fra (frazzled)
- rols (rolling pebbles)
- cher (cheerio)
- sano (serrano)
- Pvf2 (PDGF- and VEGF-related factor 2)
- zfh2 (Zn finger homeodomain 2)
